mating pheromone activity
Schizosaccharomyces pombe, Gene Ontology annotations

The activity of binding to and activating specific cell surface receptors, thereby inducing a behavioral or physiological response(s) from a responding organism or cell that leads to the transfer or union of genetic material between organisms or cells. The mating pheromone can either be retained on the cell surface or secreted.

Identifier: GO:0000772
Parent terms: is a pheromone activity
Aspect: molecular function
Evidence codes: EXP inferred from experiment; IDA direct assay; IEA electronic annotation; IMP mutant phenotype

Genes annotated directly (4):
- map2 (P-factor pheromone Map2): enables, IDA (has input mam2; part of positive regulation of pheromone response MAPK cascade) PMID:22500108; IMP PMID:8196631; IDA PMID:8314086
- mfm1 (M-factor precursor Mfm1): enables, IMP PMID:8196631; EXP (has input map3; part of positive regulation of pheromone response MAPK cascade) PMID:8380233; IMP PMID:9032282; IEA
- mfm2 (M-factor precursor Mfm2): enables, IMP PMID:8196631; EXP (has input map3; part of positive regulation of pheromone response MAPK cascade) PMID:8380233; IMP PMID:9032282; IEA
- mfm3 (M-factor precursor Mfm3): enables, IMP PMID:8196631; EXP (has input map3; part of positive regulation of pheromone response MAPK cascade) PMID:8380233; IMP PMID:9032282; IEA
